GO term: neural crest cell delamination
Species: Xenopus laevis
Database: Gene Ontology annotations
Description: The negative regulation of cell adhesion process in which a neural crest cell physically separates from the rest of the neural tube.
Identifier: GO:0036032
Synonyms: neural crest cell emigration; neural crest cell individualization
Parent terms: is a delamination
Aspect: biological process
Evidence codes: IMP mutant phenotype

Genes annotated directly (1):
- grem1.L (gremlin 1, DAN family BMP antagonist L homeolog): acts upstream of or within, IMP PMID:31883440 | involved in, IMP PMID:31883440
